Gene class: Human disease related genes (part 1 of 2)
Species: Homo sapiens
Database: Human Protein Atlas

Genes (4552):
PYCR2, BUD23, ARMC2, MSMB, NUP160, KIAA0753, WDR26, RBM10, KDM1A, MS4A2, RNF6, RYR2, PRG4, NUP37, M1AP, SLC51A, CDY1, CWC27, DNAJB6, CIDEC, SIAE, CNOT2, SLC24A1, NCAPD2, RAC1,
COG1, CSF1R, TECRL, TAP1, HDAC6, ACVR1, MAPRE2, MAP3K20, MYD88, AGPAT2, SLC52A2, IRF7, ATP2A1, PALB2, ALG12, NR0B1, SLC19A3, LAMB2, GHRL, SMCHD1, STXBP2, MT-ATP8, NUP155, PKP1, PDLIM4,
WASHC5, KMT2A, NDUFAF3, MTR, IDH3A, TUBA4A, GRHPR, KLLN, DLST, CPLANE1, FXR1, ERCC1, GLS, ANG, BCOR, LRAT, ETFB, FTH1, CDKN1A, DNAAF11, ANO6, PGAP1, ODC1, PRKAG2, GNAS,
CACNA1C, NUP88, SLC26A1, CATIP, AKAP9, TBL2, RPL10, GABRB2, LAMA5, MYPN, GFPT1, ERMARD, CIITA, RAG2, PEX7, B9D1, ZNF462, OSBPL2, MEF2B, BMP4, TRAPPC14, SLC25A22, EPHA2, PSTPIP1, EBF3,
POU4F1, IRF5, DAOA, B3GALNT2, TIE1, TUBGCP2, MLYCD, COL6A2, SEMA4A, IFT56, LMF1, HLCS, LPIN1, SPEN, IL36RN, HBA1, TUBB6, PYCR1, RINT1, LYRM7, CASK, SSX2, PML, RPGR, FCSK,
STAG1, IGF1R, ARL2BP, CHD1, ZNF408, PABPN1, SYCP2, DNAJB2, HOMER2, ACD, APOL2, MGME1, B4GAT1, SLURP1, LOC128706666, ESS2, ABCC6, AGTR1, PARK7, RIMS1, KCNN2, LIPH, REST, PRKG1, RERE,
CENPE, CDON, SELENOI, TCF20, CCDC88A, IQSEC1, RPGRIP1, TFRC, COMT, COL4A3, GJC2, PAK1, UBE3A, CHM, GLUD1, RPGRIP1L, NDUFA10, FGF12, SRY, TNFRSF13C, SPEF2, LTBP3, GNE, TNIK, HACE1,
GBA2, SLC35A2, HOXD10, NFS1, TNIP1, QDPR, GIPC3, UCP3, STAT3, RTN4IP1, KIF22, C9, SLC26A2, GATA6, SERPINF2, KCNE2, CTSF, MEOX1, CHRNB2, NR2F2, MAMLD1, EVC, AK7, SPARC, CDK10,
TAF2, ERLIN1, RIC1, EDA, ZCCHC8, NDUFAF2, IFT140, ALX3, PRSS56, MESP2, TTF1, ETV5, MOCS2, GUCA1A, MSR1, SNAP25, BRWD3, PDCD10, ICOS, KCNJ5, LRP2, CHP1, DDX59, ODAPH, SAMD9L,
HSPD1, ADAR, MDH2, KCNC1, PTPN2, ERG, WDR73, HYLS1, SMN1, DPP6, TRIM36, SCN11A, KRT2, IRF3, RDX, SLC25A46, CFAP44, ELN, GTF2IRD1, MVK, PDE6G, GLRA1, ACADM, MCM10, SMARCC2,
GABRA5, IDS, MATN3, ACP5, PIGO, CACNA1D, SHMT2, PIGL, SLFN14, ARMS2, ZSWIM6, CLN8, TOPORS, YRDC, JAGN1, PRKACG, SHOX, CAV1, DDC, MME, ABHD11, MAG, PLK4, ABCA12, STIM1,
TBXAS1, AGL, ROR1, COX14, SEC63, MLPH, CDKN1C, CNBP, ELMOD3, NUP214, SLC51B, PDE10A, TRPA1, RARB, POU3F3, CAT, FLRT3, CFAP418, APP, IRGM, PNKD, FUCA1, MUC7, DMPK, HSD11B1,
TRMT10A, VPS11, PIGY, CHRNA2, MALT1, VAX1, CISD2, MKKS, CBLIF, CPT1A, SLC38A8, PINK1, PHKA1, MED23, LZTS1, PRKD1, CUL7, EPHX1, COX10, EIF2AK2, CENATAC, FUT8, CTNNB1, TSC1, CA8,
SDAD1, MMP3, MINPP1, WNT5A, REC114, SPRY4, LMNB2, IER3IP1, C4B, TEX15, FXN, CYP17A1, PDE11A, EHBP1, DHX30, OCA2, PITX3, GABRB1, ICAM1, TBX18, FGB, CHD5, TP63, XBP1, ADAM9,
AKT1, UMOD, CSF2RA, DIO1, CLCC1, RNF170, PUS3, PLAA, DBH, ARID1A, PBRM1, METTL27, AIMP1, IL10RB, TRIO, VKORC1, HMGCL, MSX1, DGKE, SH3GL1, IGF2BP2, IL4, SMC3, CUX2, SP7,
EIF2B3, KRT8, NOTCH1, IFT43, SLX4, KIF11, POLD1, LINS1, DUSP6, FSHR, SHOC2, EEF1A2, AP4E1, CFAP65, COA6, CTNND1, CHRM3, MAT1A, GON7, MIB1, GGN, LRP12, KCNE1, TTC21A, TOM1,
NPHP4, PHGDH, DIS3L2, BMP15, PRDX3, CDHR1, HNRNPDL, SMARCA4, TMEM240, TBCK, VDR, PET117, TMEM270, VPS35L, MID2, SERPINH1, ABHD12, TIMM8A, MDFIC, TIA1, NME5, NCF1, DDX11, ALMS1, QRICH1,
JAM2, ADSS1, CYP19A1, DMP1, PAX7, TXN2, HSPG2, FERRY3, CD81, TMEM107, HBG2, SOX17, POT1, STAG3, IL12RB1, CC2D1A, DRD4, DSC3, TBC1D2B, PITX1, GPC6, TUBB4B, NECAP1, NIPA1, HERC2,
CLCN5, LZTR1, CEP112, TGM5, TRPC3, MGAT2, ECE1, FYCO1, EFEMP2, SUZ12, HARS1, AAAS, GBA1, NEU1, GNPTAB, CDH23, TMEM38B, FOXC1, MAP3K7, SLC2A9, TNNI2, KCTD17, GP6, KDF1, NPHP1,
FGF14, LMAN1, VMA21, GPHN, UFC1, PRDM16, FBXO38, DUSP22, C9orf72, CFAP53, WRN, ESR2, DCAF8, OAT, RNF125, CDC45, INTU, TET2, ASXL2, KLF4, NEK2, RB1, SVIL, COX5A, HSD3B2,
GNAL, CNTN2, UNC80, CCDC8, POMC, ALAD, CYLD, NDUFB10, MTMR2, COL5A2, ITPA, OPN1SW, SELENBP1, PSMA6, ADAMTS18, NARS2, PLEC, SYNJ1, B4GALT7, SHROOM4, AQP4, ACTB, CCDC134, LTBP2, ERBB4,
DNASE1, ACTG1, CRYBB2, NKX3-2, SERPINB7, APCDD1, PNKP, VCAN, SLC7A6OS, TUSC3, CHMP1A, VPS45, REEP2, CCR5, NHLRC1, THSD4, ATP5F1D, DLAT, RXYLT1, AK2, MYF6, FKBP14, NAGA, MTTP, TRIT1,
MT-ND6, WAS, TRAF7, ZIC3, PDYN, RBM12, ANO5, MRAP, NDUFAF5, YY1AP1, RHO, TRDN, REN, UPB1, ARFGEF2, MYO1E, CDH1, UBR1, HYAL1, ADAM10, RNASEH2C, C1QB, VMA22, CD2AP, HCRT,
MYBPC3, TSHB, ARMC5, RAC3, TMTC3, KCNJ1, TFE3, SYK, FBN1, SLC37A4, QRSL1, KATNB1, LYL1, ADK, KIF3B, TTC19, AHCY, MATR3, ZMYND15, GCK, IGSF3, GJA1, XPR1, PTCH1, RNASEH1,
INSL3, NCAPD3, COL9A1, DDOST, BRCA1, PDSS2, EMC10, CIBAR1, COX16, NR3C1, SLC22A5, PSMB8, KLK4, CHST6, EPO, IL11RA, PPP1R15B, IDUA, TMX2, SFTPC, PTGS2, NUS1, PPP2R2B, DNAI1, MUTYH,
NTRK2, EPB41L1, DUOXA2, CELF2, PSMB10, CYP27B1, RAI1, RARS1, LAMA2, CASR, RBM28, FANCD2, PIGG, NAXE, LIPN, KCNQ3, ARHGAP26, MYO3A, IL10RA, NHERF1, AKT3, ELF4, EIF2AK3, CD59, APOB,
PCSK9, KLHDC8B, TBX4, FGF16, ATG16L1, PGR, RSRC1, GAL, PHC1, MEF2A, SPINK2, PUS1, KCNQ1, HOXB13, PAX6, HNF1B, PATL2, RIT1, NANOS1, PDGFRB, ARNT2, UFM1, CYP2R1, ESPN, TGM3,
ATP6V0A4, CLCN1, PDE1C, DLG3, SYNE4, PTS, RFXAP, FCGR2B, GTF2H5, SRGAP1, PC, TTR, SLC39A8, RELT, SACS, UROC1, HPS6, CFAP300, COX4I1, CHRNB1, HFE, AGBL5, G6PC3, ATP6V1A, ATP6AP2,
CHRNA7, IL12RB2, CRIPT, HARS2, IKBKG, TFAP2A, HLA-DPB1, TBX20, HSD3B7, DKC1, MAPK10, TIMM22, TSGA10, COL14A1, UQCC2, ERBB3, CCNO, PMFBP1, HNRNPK, FASTKD2, ESCO2, TMEM126A, COG5, WNT4, MAST1,
NTF4, SMARCAL1, TBK1, YME1L1, CEP83, FOXE3, PKD1, NOS2, RASGRP1, RSPH4A, PRRT2, TIMP3, PLEKHM1, ADAMTS9, SETD1A, GALM, MEF2C, EPB41, NMNAT1, KCNK3, NPC2, NDUFAF4, ANK2, HOXA11, RACGAP1,
TRIP11, MYH14, ESRP1, ACTN1, HNRNPA1, ACADSB, SLC30A8, CNTN1, ORAI1, IFNG, MAOA, NCF4, IRF2BPL, GRID2, ATP6V1B2, FBXO7, PANK4, PIGN, DNAH9, EGR2, THBS2, PRUNE1, NDUFB3, FGF8, ZNF687,
FSCN2, CTDP1, NONO, ATP1A3, KPNA3, PLOD2, HCN1, H3-3B, SLC17A3, PRKRA, LTBP1, DAZ1, COA5, CHD7, NTNG2, MAK, HOXA1, SLC18A3, PDE8B, TSFM, LRRC8A, C8G, NIPBL, EPB42, VRK1,
HDAC8, TMEM63C, SCN4A, ZSWIM7, EYA4, PLEKHG2, BLM, TAFAZZIN, GEMIN4, THOC2, DYRK1B, SYT14, CAPN3, USH2A, POLR1D, FOXL2, CFHR5, TSEN15, KDR, GPNMB, PDXK, USB1, KDM6A, NFASC, ELOVL5,
WHRN, PRPH2, MED17, AFF4, SLC25A26, ANOS1, F11, PITX2, FARSA, MCM2, HYOU1, ZMYND10, IGHMBP2, MNS1, GUCY2C, HBB, OGDH, OTOF, KNG1, C8B, SLC6A20, TCF7L2, PROC, MST1, PRPF8,
CBS, EXOC8, MSRB3, ITGA3, ZMYND11, STK11, DNAJC30, F9, AREG, RUNX2, SART3, SLC39A5, TMEM70, CD46, TUBA1A, LRP8, SPG11, MLH3, ABCA7, ITGA7, TAF6, HMX1, TRPM1, ADAMTS13, AFF2,
SLC27A4, GNPAT, GAB1, ETV6, GAA, NYX, TRPM7, D2HGDH, PDE6A, AFF1, DRC2, CBX2, EXT1, NFKBIA, NHLH2, TBX6, PAM16, GRIA4, SLC5A7, EPAS1, RPS10, UQCRFS1, SMARCD2, CAPN5, CSF3R,
ZNHIT3, ITGA2B, STK36, CD320, RCBTB1, CCN6, PRRX1, IL18, TCHH, CRELD1, LRPAP1, BLOC1S3, IL31RA, PPP2R5D, SOX4, EPS8L3, ALPK1, FIGLA, SH2D1A, VPS53, NEFL, COX20, PNPLA6, DCAF17, DNAJC3,
LAS1L, BMPR1A, MYL1, MRPS14, USP9Y, KIF5A, GRM1, GUF1, GATAD1, ACAN, SET, CTSH, ALDOA, GPR88, SMAD9, NEK9, RABL3, TNPO2, GOSR2, CHKB, KIAA0586, DGUOK, PEX13, SHANK3, SLC13A5,
AMELX, MRPS7, TIMMDC1, ELP1, RTEL1, RSPO4, TRPV3, TMEM43, PRSS12, PRKDC, GEMIN5, ERCC2, RNF213, NDUFB9, EED, CIB1, CARS1, TMPO, STAT1, HLA-G, COL1A1, HCG22, PRKG2, LMX1A, GLDC,
TBCE, CNP, DLL1, IDH1, ADCY6, FARSB, RORC, NLRP7, MEIOB, HR, CPS1, LAMTOR2, RMP64, RPL3L, HOXC13, L1CAM, DHODH, SLC7A9, USH1C, SOX3, PCK2, RNF135, RB1CC1, HPS5, CARS2,
SLC44A4, AGXT, CDC14A, SLC24A5, TBXA2R, AMTN, UNC93B1, COG2, NOP10, GPD1L, PLCG2, GDF5, AKT2, SPTBN4, TACSTD2, TOP6BL, AMPD2, MCM8, PGM1, NHS, HELLS, LTA, CCDC6, ACAD9, LRIG2,
KCNH2, PDE4D, BUB1B, HSD11B2, ABHD5, POLR1B, IL2RG, SLC20A2, DOCK6, HAX1, SVBP, CRYBA1, PTGES2, TTC21B, MADD, NCKAP1L, KLHL3, TERT, STAT2, BSCL2, PYGM, REL, DSP, ASPN, DIAPH1,
OXCT1, BGN, EIF4A3, KCNQ5, TALDO1, HSPB1, MMP21, CRYBA2, ANAPC7, GPC3, SOX11, AUH, MPLKIP, PRMT7, IL1B, B3GALT6, NHEJ1, ASS1, STAR, MAGI2, TAC3, UGT2B17, ATP13A3, GSX2, PRY,
TLR9, KERA, NDUFAF8, NTRK1, UTP4, ATCAY, HRAS, DRC1, ANGPT1, VAMP1, ATOH7, UNC13D, NPM1, HOXA2, KLF13, EMP2, COA3, PIEZO1, CFL2, TENM3, MCOLN1, ERCC8, GDF3, ERAL1, SERPINB8,
CASQ2, MDH1, VANGL1, ABCB1, CSF2RB, ARG1, SBF1, DZIP1L, SGCD, COG6, AIMP2, LAMA3, SHANK2, RAPSN, GNB4, RP1, SETD1B, CRAT, COLEC10, DYNC1I2, GAS2L2, IGLL1, PFKM, RPE65, XRCC1,
SLC7A7, LRPPRC, ANKLE2, DGCR2, SRPX2, DNAJB11, TGFBI, TK2, TRIM8, HOXD13, AQP7, BDP1, SOX9, DLX3, ABCG5, DGCR6, GPAA1, CYP2A6, RPL5, DYNLT2B, GLI1, ALDOB, NLGN3, GMPPB, NDUFV1,
IKZF5, SPRED2, PEX12, SOX18, CYP11A1, CAV3, SLC10A2, NNT, RLIM, ALG13, MBD5, COPA, PIGQ, KRT25, NEMF, AIFM1, TBX22, AP1S2, DYM, ASNS, PTGER2, DDHD2, SLC22A12, VEGFC, MYO1H,
LTC4S, LGI4, GP1BA, CDK5RAP2, TTC29, ARHGAP31, TLE6, STN1, MMP19, C8A, ILDR1, GALT, PMP2, ARMC9, DRD5, NSD2, FRRS1L, ZFP57, TNFRSF1B, AURKC, SPINK1, RDH11, PARN, SH3PXD2B, SLC12A6,
CTLA4, ANXA11, ADAM33, PIK3CD, EDNRB, SPAG1, KCNK4, SPTAN1, TSHZ1, DDX3X, MSX2, PCYT1A, HAND1, ERBB2, SNAI2, GUCA1B, AOPEP, TRIM37, ZBTB16, SETBP1, VCP, TBL1XR1, OLR1, CEP85L, CHAT,
B3GAT3, MMP1, VAPB, TPR, EGF, NECTIN4, WARS1, DHPS, VIPAS39, WARS2, SFTPA1, LRP4, ALDH7A1, RPSA, FGF20, CD40, PLS1, GLRB, HADHA, CLDN9, PPARG, PHOX2B, TBX21, FDXR, NAPB,
PTDSS1, IMPG2, NLGN1, FARS2, BSND, TBC1D7, SCARF2, NDUFAF6, MAPK1, JAG2, PLG, ERCC6L2, SLC17A8, THBD, BBS12, FOXE1, ELP4, ASPH, CACNA1F, ATAD1, TIMM50, GATB, COL4A1, GANAB, TBC1D20,
HUWE1, FGF9, ATP11A, RNF2, DNA2, FAM50A, GSR, MMP20, COL17A1, GDAP1, GLYCTK, CDT1, ABHD16A, PTPRQ, KBTBD13, GATA1, GRN, TNFRSF11A, C2orf69, IL1RN, SIX1, MRE11, TREM2, SDHD, DMXL2,
COL5A1, DARS1, SLC25A11, BANF1, MARS1, KDM5C, STS, PLN, GBE1, MPL, ATP6V1E1, VPS37A, APOA5, LRP1, WNT3, MPZL2, MCM5, GORAB, TSPAN31, SPG7, ENAM, FMR1, JAM3, ESR1, HSD17B4,
PNLDC1, NPRL2, SUGCT, DYNC2I2, ADRB2, SPDYE1, PTPRC, POLRMT, SOHLH1, TLR5, TUBB3, KCTD7, MCM6, CLDN14, U2AF1, GLE1, TNFRSF14, SKI, TUBGCP6, OCLN, EEF2, FAM111B, TRAPPC2L, DNAAF19, PKP2,
SRD5A3, PMP22, IFT81, MTOR, SLC6A2, SEPSECS, TRPM4, NDUFB8, SPRTN, VMA12, KDM4B, ZDHHC9, GPX4, RPA1, HNRNPU, TLL1, KIF12, MDM4, NDUFA8, SOX5, FLAD1, BPY2, CAMTA1, MTRR, SLC25A38,
USP18, FCHO1, MYH9, NCAPG2, TRPV6, SLCO1B3, NADSYN1, ATXN1, DAB1, PRKACA, CCR6, SIL1, HTRA1, SC5D, SLC38A3, PKD2, PTEN, COXFA4, MPV17, DDIT3, GJB3, PROP1, FLG, FHOD3, ARHGDIA,
ETFDH, PRCC, RUSC2, MAPT, FOXJ1, TBX15, C19orf12, DNAH2, ZBTB24, AFG2A, PPP2R1B, TTI2, GP1BB, ARHGEF18, DOLK, CYP4F22, SLC25A19, UFSP2, NBEAL2, NFKBIL1, GTPBP2, IARS2, MFF, CDIN1, RPS19,
KDSR, KCNC3, POLR3GL, COL1A2, PSAP, TRMT10C, CRX, KCNC2, DIAPH2, MYO9B, ADGRE2, RAB11B, GNAO1, RELA, MT-ND1, CCM2, MKRN3, ACER3, STX16, SLC39A7, SPINT2, CCDC78, SAT1, FZD7, SCN10A,
CPT2, CSGALNACT1, SLC10A7, NOG, ALDH6A1, COPB1, CEL, SPECC1L, FTSJ1, KRT86, ZMYM2, GFI1B, SLC9A6, PIGS, TCAP, PRDM5, CPAMD8, PSPH, LMBR1, FIBP, LRIF1, OTOG, IL2, SUCLA2, MYOC,
NKX2-6, CDC40, LORICRIN, BRPF1, SMARCA2, AMN, MIP, AP4S1, GPI, DPM3, FMN2, DNAAF4, MAGED2, SYT2, SLC35C1, VPS13C, WDPCP, SFTPB, ALX1, ATP5MK, STAT5B, DLD, DDX6, KLHL7, ABL1,
TLR3, NFE2L2, C2CD3, PHF6, CD40LG, ODAD2, GMPPA, RLBP1, CST6, ZFHX3, AP5Z1, ZFYVE19, EYS, NR4A2, OTX2, CFAP52, TMEM216, PIK3R1, ITPR1, ATAD3A, CACNA1A, HS6ST2, MSL3, EMD, HNRNPA2B1,
DNAL1, FTCD, MICU1, SIK1, RFX5, TARDBP, CLN5, EPHB2, MAN1B1, INF2, SRSF2, FZD2, PMS2, PXDN, GCLC, HSPB3, CD151, CACNA1S, TAPT1, COQ6, ACADVL, IL16, NME8, PDE2A, PCNA,
TUBGCP4, RAD51D, MAPKBP1, ZNF750, IFNLR1, CFAP45, COL4A4, CLIP2, TNPO3, CIROP, G6PC1, KANK1, GTPBP3, SMAD2, IL6R, SPG21, TMEM237, KCNT1, HHEX, LRSAM1, ADH1B, XRCC4, KIAA1549, SLC16A12, PNP,
PLCB3, MCM3AP, NTRK3, SGMS2, XYLT2, MCFD2, NOS3, SLC6A4, DNAJB13, ETV1, IARS1, KIF21A, CENPF, PAH, MSH5, DNASE2, TRAPPC11, XK, PPIL1, CTHRC1, TRAPPC4, TNFAIP3, SCGB3A2, SCN1A, PRDM12,
OPA3, FECH, TMEM53, ZBTB42, MOG, AQP5, PTCHD1, IL37, NEUROD2, IGF2R, EGLN1, MFN2, TREX1, PPP2CA, BCL7B, IQCB1, CNGA1, DPH1, IL1R1, ACY1, LSS, TXNRD2, ADAMTSL4, MT-CO3, PAX3,
SMAD7, KPTN, PROS1, APC, BRCA2, RTTN, DPAGT1, ADAM17, ADNP, TDRD9, CABP2, KRT85, TOP2B, DGCR8, NFKB2, TBC1D24, EPS8, XDH, RSPH9, PCSK1, COX4I2, SLC30A2, RIGI, KRT3, WDR1,
HSCB, TGFB2, TLX3, SERPINF1, MT-CO2, KIT, DVL3, EXPH5, FBXL4, FBXO28, BDNF, F13A1, CBFB, DNAH17, FEZF1, CA5A, EBP, EIF2B2, DNM1, IL18BP, DNMT1, TBC1D8B, UGDH, GALNT3, FLCN,
HOXA13, NOVA2, ETV4, CATSPER1, TBL1Y, SAMHD1, ALPK3, KIAA0825, HBG1, ASPA, FOLR1, UBA1, PDHA1, ACSF3, MASP1, XIAP, INPP5K, GHRH, FANCF, LDLR, IL2RB, DNAI2, IL12B, TRAIP, CLTC,
CILP, POF1B, ADGRG6, LCP2, SLC4A1, GRM6, SLC9A3, CYBC1, DVL1, TARS1, ROBO2, CRYBA4, SLC17A5, UGP2, OTULIN, SNRNP200, ETNK1, GRIK2, KCNK9, AC007325.2, DSTYK, COX6A2, UQCRQ, GALC, SCNN1A,
IL6ST, STRA6, TMEM94, PRCD, OCRL, EDC3, HPSE2, ISCU, SOX10, AGBL1, CEP41, EFL1, KRIT1, C2, GPC4, COX7B, TACR3, HMOX1, CD36, SOS1, KISS1, EPOR, CCNE1, KIRREL3, TRPV4,
MICOS13, PNPLA8, GALK1, DYSF, UROD, FLVCR1, SYNE1, BACH2, MAGEL2, KCNU1, MAML2, PRNP, LAT, SYCP3, NF1, SMG8, WT1, JAK1, CASQ1, ITGB4, LCAT, GPRASP2, FGFR2, CSNK1D, TENT5A,
NKX3-1, ATXN10, DHDDS, BPTF, SLC5A2, ARL13B, MRPS16, RPS15A, SLC7A14, DDR2, FAM161A, CCL5, ADCY3, MANBA, FZD6, BTD, RORA, LFNG, SLC9A1, CRP, IRAK2, CXCR4, RPL35A, MRAP2, FREM2,
GGCX, PDP1, LRMDA, ATP2B3, MN1, COX6B1, RYR1, NUP133, NR5A1, NF2, SUMO4, MTRFR, SKIC2, SPTBN2, KEAP1, KRT9, CLN6, KIAA0319, GLMN, MECP2, KANK2, AHI1, DNMT3B, MYOF, GCH1,
EMG1, ELP2, LAT2, LITAF, AFG3L2, CCDC174, ALX4, KIF14, CLEC16A, ALPL, CLPB, ZNF711, DNAAF2, TMEM126B, COASY, TSR2, FHL1, GFAP, SIK3, XRCC3, IL21R, KY, TCTN1, FRMPD4, HYCC1,
PADI3, VWA3B, SMO, GHR, COG4, RPL26, MAF, RILPL1, SALL2, CIT, CACNG2, ZEB1, IL1A, BAZ1B, KIF7, CEP290, MAP3K1, ATPAF2, IRF2BP2, TKT, CXCL10, PRIM1, RS1, F12, CHUK,
ACSL4, RRP7A, LPIN2, CEP55, HNMT, MT-ND4, IRF8, DPM2, IFT52, CWF19L1, SMARCE1, RHOBTB2, EXOSC3, SLC40A1, TNFRSF13B, ATN1, KRT13, SALL1, RFC2, ARAF, TLCD3B, MASP2, CEP250, KMT2E, TECPR2,
PCDH15, MID1, MOV10L1, CD3G, RTN2, COMP, IRAK3, BFSP1, DDX3Y, PSMC3IP, TTC12, DES, ELMO2, DOK7, ADPRS, GAN, FOXO1, CHD3, CNGB3, MTHFS, IGF2, LAMA4, PRKAR1A, RIPK4, PTPN23,
TPRKB, PHEX, DYNC2LI1, TOE1, TRAK1, GRIN2B, SI, CD55, AQP2, OSMR, IVD, GNRH1, PRKCD, NAA15, AR, LRIT3, POMP, EIF2B1, HEXA, SPTLC1, NEFH, COG8, DNAH8, MT-CO1, EXOSC8,
NDP, AICDA, ECM1, LHX4, GZF1, EPX, ORC6, ZFYVE26, PPP1R12A, SLC25A4, PPP2R1A, NDUFV2, BCHE, KLHL10, HYDIN, XRCC2, GJA8, AMBN, TMEM165, TAL2, CD79A, MSH4, ACADS, FKBP10, KCNN3,
PDSS1, HAL, ARHGEF1, CACNB4, H3-3A, POFUT1, ARL6IP1, PCBD1, SLC4A4, MECR, RNASEH2B, TNNI3K, COL3A1, STAC3, STING1, AP3B2, ACTL9, ACTG2, OFD1, PAFAH1B1, ERF, NDRG1, EREG, RECQL4, JAK2,
PPIB, RIN2, C3, EIF2B4, NDUFC2, CCNE2, WDR11, TTBK2, CYP26C1, NHP2, KNL1, MMP14, CORO1A, CCND1, UGT1A1, MSH2, AP3D1, BCL6, IFT54, CNKSR2, FLG2, SCN3B, FRMD4A, BBS1, CCND2,
BAAT, SLC5A1, ARL6, MIPEP, C1QA, IDH3B, CTSA, PPCS, USP7, KYNU, POC1A, HPDL, LIPA, AARS1, KIF1C, UPF3B, OPHN1, STAG2, SP110, PACS2, BARD1, MYOD1, SEC61A1, FLT3, DNAH10,
TBX5, MSN, CRTC1, RPL18, ROBO3, TYK2, RAD51, PRPF6, MERTK, COX6A1, SIAH1, ACAT1, CSTA, SDHAF1, LMO2, CCDC22, TGFBR2, UMPS, TMEM106B, FAM20A, PTPN22, DPYD, TGFBR1, SLC6A9, NDUFS7,
NPHS2, MYH6, GSS, IMPDH1, ERGIC1, SLC25A1, NPHP3, VWF, SEPTIN9, CRPPA, AXIN1, NDUFB11, PPP1CB, NSMF, SAMD12, COA8, WNT1, GSN, HIF1A, FKBP5, GRHL2, GCNA, F8, PSAT1, UROS,
PIDD1, PEPD, PRPF31, UNG, POU3F4, INPPL1, STRADA, GPT2, CSNK2A1, CILK1, DPY19L2, KRT1, CRYGC, CLP1, RPS29, CYP7B1, SLC3A1, HIVEP2, MMACHC, MTHFR, IL17RA, AEBP1, SYN1, PLCB1, RAB3GAP2,
CFHR1, MAPKAPK3, SCUBE3, ATP1A1, ITGA6, CACNA1B, GBF1, ALDH5A1, PEX1, MOCS1, EP300, HIKESHI, CTH, TBX3, NR1H4, TOR1A, TGM1, ANO3, TAPBP, PGAP3, KCNJ10, CXCL9, ACE, MS4A1, BBS9,
KAT6A, PNPT1, PPP2R3C, BHLHA9, COQ5, ZMIZ1, MC3R, TUBB, L2HGDH, FGFR1, NCSTN, GOT2, PEX5, LOXHD1, RBM8A, COX15, NR3C2, CA12, MSTN, NDN, FLT4, CSRP3, DUOX2, POPDC3, RCC1L,
SSX1, DST, KIF23, CXCR2, FGFR3, SERAC1, CYP1B1, VPS41, LMNB1, NKAP, GNAI3, MRPS2, SCN2B, INS, SIX6, TUBB8, KALRN, KRT74, ARL3, FANCA, AMH, NDUFA2, MT-ND2, ANGPTL3, MMAA,
CLEC7A, COPB2, HGF, RPIA, SOBP, NFIA, TWIST2, PLAGL1, BANK1, AKR1C4, DNAH11, ATP1A2, VAMP2, C1QTNF5, TNFRSF4, PEX2, TWNK, HADHB, ABCA1, CEP135, CD244, CYP2C19, TCN2, KRT14, MYH7,
MYO15A, MARVELD2, BPNT2, CHRNA1, KISS1R, HLA-A, NEK8, FBXL3, SELENON, ALDH2, RUNX1, IGSF1, NDUFA13, TMEM132E, KLHL24, CEBPA, SAR1B, CAMK2G, SYNE2, VPS16, YARS1, TTLL5, NTHL1, MYO18B, FH,
SFTPA2, HMMR, BAG3, PRPF4, SULT2B1, KDELR2, SMS, CFAP43, TDP1, SLC25A10, STRC, G6PD, LEP, MOCOS, GLA, TRPC6, CYP2C9, NSUN5, ZP3, LIPC, IVNS1ABP, BRAT1, GPX1, GABRB3, BMP2
